Transcription factor: TRPS1 (transcriptional repressor GATA binding 1)
Species: Homo sapiens
Database: ChEA3 tissue library, muscle
Content: genes co-expressed with the factor in samples of this tissue

Co-expressed genes (300):
GDAP2, ZNF451, CDC42BPA, CDK13, INVS, CHD9, ATM, CPLANE1, LIN7C, BDP1, ZBED6, TOR1AIP2, ZNF841, NBEAL1, ARID4B, WDFY3, SENP5, ZNF81, VCPIP1, TRPM7, ERCC6L2, BOD1L1, PDZD8, MAP3K2, KDM5A,
MDM2, ZNF484, NBPF19, PIKFYVE, SBNO1, MON2, NOTCH2NLA, ZNF460, RELCH, DMXL1, ARFGEF1, DST, RP11-475E11.2, USP34, PTPRG, TRIP11, THADA, ZNF236, MKLN1, RLIM, PHC3, RBMS3, ATRX, ZNF417, ATR,
ZNF221, AHI1, DENND4C, PURA, ZNF148, BIRC6, ANKRD36C, PHACTR2, MLH3, PTAR1, ANKRD36, NPAT, TMEM33, SETX, TUT7, ZNF805, ITPR2, RUFY2, VPS13C, ATL3, ITPRIPL2, RNF169, ALMS1, KMT2E, NUFIP2,
AC096921.2, FER, OTULIN, ZNF264, PHF3, POMK, AQR, PTEN, ARHGEF12, MAN1A2, RAB22A, RO60, DPYSL2, UBR5, DDX6, ANKRD12, PLEKHA3, AFG2A, APLF, LYST, ZNF800, RP11-274B21.1, AHCTF1, ANKRD17, DNAJC13,
FNIP1, POLK, HOOK3, APC, BTBD7, INTS6, GOLGB1, BRAF, AHR, MYCBP2, NUDT19P5, FTH1P24, NFAT5, TBC1D12, ZNF407, ASCC3, DYNC2H1, REV3L, ZNF528, SMIM18, CHD6, KIAA0825, BACH1, SENP6, EEA1,
ZNF292, ZBTB11, AL109923.1, ZNF638, SYNE1, TRIP12, TBL1XR1, XRN1, MAP4K3, EVI5, UBE2CP3, CENPC, SLC30A4, NIN, EXOSC6, FBXL20, GCC2, ZNF121, DUTP7, ACAP2, LATS1, SMC5, DCUN1D3, MGA, PDS5B,
FAT4, PDS5A, PARD3B, MYO9A, RRP8, NF1, SDCCAG8, ARID4A, CREBRF, ANKRD36B, POFUT3, RUFY3, ATP6V0E1P1, ZZZ3, STXBP5, TASOR, PHIP, RP11-176H8.1, ZNF557, AP000769.1, RANBP2, SNTB2, RP11-449H3.3, CEP295, VIRMA,
ANKRD44, UBE2CP1, ZBTB41, ATP7A, ZBTB20, PRICKLE2, AC019070.1, SCAF11, PPP4R3B, SECISBP2L, AGO3, KLHL11, SLC30A7, WASHC4, ZNF699, SPICE1, ELK4, EID3, BROX, DNAJB14, VPS13B, APBB2, ZKSCAN1, PTPN14, CC2D2A,
CEP162, AKAP11, ZEB2, PCF11, TASOR2, UTRN, STAG1, ATAD2B, SPG11, PPP6R3, ZNF624, SKIC3, EGLN3P1, FNDC3B, TCF4, WAPL, BRWD1, ENO1P3, SBF2, DRC9, SRBD1, ZNF654, INO80D, POU5F1P5, GOLGA3,
CEP57L1, NBPF10, ICE1, TOPORS, ZNF559, SYTL4, ANKRD30BL, RPL23AP50, CNTLN, METTL21AP1, DOCK5, RAPGEF6, IQGAP1, FABP7P1, PIK3C3, CEP192, PLA2R1, MYO5A, RP11-479F13.1, NBAS, ESYT2, PRR14L, SLC35F5, AC092881.1, GAPVD1,
ZFHX4, CCDC66, AGO1, RP11-406H23.5, INPP5B, ERBIN, SETD2, WRN, DPRXP1, RP11-737O24.3, DENND4A, TCP11L1, SLC4A7, RELL1, RLF, ZNF782, TMPPE, ZNF573, PPP1R8P1, AHNAK, SPAG9, RP11-506H20.2, PIK3CA, MAGI3, ASH1L,
PIK3C2A, TNKS, INSYN2A, CRYBG3, ZNF621, NOL9, DNAJC3, ZNF227, ATP11B, ZNF644, RP11-745A24.1, SMG1P1, ERCC6, ST7L, RP11-437B10.1, HERC4, RBM15, ZNF559-ZNF177, PANK2, ZNF587B, IMMP1LP1, TENT2, CHD1, ZBTB37, CDKL4
